Organism: Candidozyma auris
Source: Gene Ontology annotations
Aspect: cellular component
Evidence codes: IEA electronic annotation

Genes annotated directly (1):
- B9J08_002559: part of, IEA

GO term: phosphatidylinositol 3-kinase complex, class III, type II
A class III phosphatidylinositol 3-kinase complex that is involved in vacuolar protein sorting (VPS) via endosomes. In budding yeast, this complex consists of Vps30p, Vps34p, Vps38 and Vps15p.
Identifier: GO:0034272
Parent terms: is a phosphatidylinositol 3-kinase complex, class III
